Disease: Flaccid Muscle Tone
Species: Homo sapiens
Database: DisGeNET, curated associations
UMLS: C0026825
Class: Sign or Symptom

Associated genes (6):
- ABAT (4-aminobutyrate aminotransferase): score 0.30; CTD; 1 papers
- LETM1 (leucine zipper and EF-hand containing transmembrane protein 1): score 0.30; CTD; 1 papers
- MECP2 (methyl-CpG binding protein 2): score 0.30; CTD; 1 papers
- RRM2B (ribonucleotide reductase regulatory TP53 inducible subunit M2B): score 0.30; CTD; 1 papers
- CHST14 (carbohydrate sulfotransferase 14): score 0.30; CTD; 1 papers
- KANSL1 (KAT8 regulatory NSL complex subunit 1): score 0.30; CTD; 2 papers
